microRNA set: YWHAQ
Species: Homo sapiens
Database: miEAA, miRTarBase mature

microRNAs (53):
- hsa-let-7e-5p
- hsa-let-7f-5p
- hsa-miR-1-3p
- hsa-miR-1270
- hsa-miR-1276
- hsa-miR-151a-3p
- hsa-miR-15a-5p
- hsa-miR-15b-5p
- hsa-miR-16-5p
- hsa-miR-1910-5p
- hsa-miR-193b-3p
- hsa-miR-195-5p
- hsa-miR-20a-3p
- hsa-miR-214-3p
- hsa-miR-302a-5p
- hsa-miR-3148
- hsa-miR-328-3p
- hsa-miR-342-3p
- hsa-miR-3688-3p
- hsa-miR-3691-3p
- hsa-miR-423-3p
- hsa-miR-424-5p
- hsa-miR-4311
- hsa-miR-4496
- hsa-miR-4635
- hsa-miR-4683
- hsa-miR-4717-3p
- hsa-miR-4719
- hsa-miR-4762-5p
- hsa-miR-497-5p
- hsa-miR-5011-3p
- hsa-miR-511-3p
- hsa-miR-526b-5p
- hsa-miR-545-3p
- hsa-miR-548at-5p
- hsa-miR-548av-5p
- hsa-miR-548k
- hsa-miR-548n
- hsa-miR-5586-3p
- hsa-miR-561-3p
- hsa-miR-576-3p
- hsa-miR-578
- hsa-miR-583
- hsa-miR-6124
- hsa-miR-620
- hsa-miR-6505-5p
- hsa-miR-651-3p
- hsa-miR-6838-5p
- hsa-miR-7702
- hsa-miR-8054
- hsa-miR-890
- hsa-miR-92a-3p
- hsa-miR-93-5p
